Organism: Danio rerio
Source: Gene Ontology annotations
Aspect: biological process
Evidence codes: IEA electronic annotation

Genes annotated directly (1):
- naga (N-acetylgalactosaminidase, alpha): involved in, IEA

Further genes annotated to more specific terms (6):
galca, galcb, gba1, gba2, gla, neu3.5

GO term: glycolipid catabolic process
The chemical reactions and pathways resulting in the breakdown of glycolipid, a class of 1,2-di-O-acylglycerols joined at oxygen 3 by a glycosidic linkage to a carbohydrate part (usually a mono-, di- or tri-saccharide).
Identifier: GO:0019377
Synonyms: glycolipid breakdown; glycolipid catabolism; glycolipid degradation
Parent terms: is a glycolipid metabolic process; is a lipid catabolic process; is a carbohydrate derivative catabolic process
Child terms with annotated genes: galactolipid catabolic process (2); glycosphingolipid catabolic process (6)
